GO term: lipid tube
Species: Sus scrofa
Database: Gene Ontology annotations
Description: A macromolecular complex that contains a tube of lipid surrounded by a protein coat.
Identifier: GO:0060987
Parent terms: is a protein-lipid complex
Aspect: cellular component
Evidence codes: IEA electronic annotation

Genes annotated directly (1):
- BIN1 (bridging integrator 1): part of, IEA
